Organism: Gallus gallus
Source: Gene Ontology annotations
Aspect: biological process
Evidence codes: IBA biological aspect of ancestor

Genes annotated directly (3):
- SLC38A1 (solute carrier family 38 member 1): involved in, IBA
- SLC38A2 (solute carrier family 38 member 2): involved in, IBA
- SLC38A6 (solute carrier family 38 member 6): involved in, IBA

GO term: L-glutamine transport
The directed movement of glutamine, 2-amino-4-carbamoylbutanoic acid, into, out of or within a cell, or between cells, by means of some agent such as a transporter or pore.
Identifier: GO:0006868
Parent terms: is a neutral amino acid transport; is a L-amino acid transport
Child terms with annotated genes: L-glutamine import across plasma membrane (2)
